ERF (ETS2 repressor factor)
Homo sapiens, ChEA3 tissue library, innate immunity

Content: genes co-expressed with the factor in samples of this tissue

Co-expressed genes (299):
PPAN-P2RY11, SETD1A, ATXN2L, ZBTB7A, TRIB1, MPZ, CNOT3, BRD4, AL589743.1, OLIG2, KMT2B, MTATP6P1, RP11-274B21.2, KMT2D, CIC, MBD6, CICP16, FBRS, FGFRL1, UBALD1, MAP2K7, HIVEP3, GATAD2A, FOXP4, NBEAL1,
AC009065.1, AL365181.1, RP11-259G18.2, TGFB1, SRCAP, RP11-206L10.2, RTN4RL2, RNF44, MBD1, RAD23A, ISL2, DUXAP9, RP11-384K6.6, GSK3A, POM121, KCTD13, RPL28, OR7E94P, FBRSL1, PVRIG2P, SPDYE5, CBARP, U2AF2, FAM157A, PRR12,
MEF2D, ARAP3, USP36, DAZAP1, FBXL13, ABC13-47488600E17.1, DOT1L, AC021876.4, ADGB, SYF2P2, HNRNPA1P68, RP11-1007J8.1, RP11-96J15.1, BRPF1, MT-ND1, RP11-299H22.3, GP6, PHF12, MTND2P28, SAMD4B, SF3A2, NFIC, LENG8, SEMA3F, LOXHD1,
HCFC1, MT-CO2, POLR2J3, EP400, PRR14, SPDYE16, FAM193A, SF3B4, KLF3P1, POM121C, SUPT6H, SH3BP2, ZNF865, NPIPB5, SUMO2P17, JSRP1, RP11-792A8.1, SETD1B, CTD-2369P2.12, PMS2P3, RP11-291L22.9, CHERP, SNAPC4, RFX1, WIZ,
TBC1D10B, CMTM1, DCAF8L2, FIZ1, MED12, GTF2IP12, PPRC1, DDX39B, AGAP6, RP11-1259L22.2, LY6G5B, AHDC1, MGRN1, MCTP2, CRTC2, AC006116.20, VPS37B, RP11-259G18.3, FBXO46, MT-ND2, FBXL19, BICRA, SAMD10, PRRC2A, SPDYE6,
RDH13, ZNF384, REXO1, SPEN, PTX4, AC141586.5, SRRT, S1PR3, EGR1, ADGRG3, RP11-59H1.1, SRRM5, TRERF1, TMEM158, DHX34, CDH24, GTF2IP20, DDA1, FRG2FP, NACC1, SYVN1, SLC12A6, NTNG2, WASH7P, HMGA1,
TIMP1, TAF10, ATXN2, UBE2V1, RPS17, MT-ND4, TMC8, NTSR1, PRAME, ATG4B, RP11-802O23.4, RP11-354B3.1, CCNK, MZF1, OGG1, PTP4A3, ZBTB7B, ADGRB1, FAM229A, AC073135.3, IRF5P1, CKS1BP3, PER2, MAZ, RP11-392A14.9,
CAPN15, BAG6, RAB40C, MTCO1P28, GTF2IP13, LA16C-431H6.6, RP3-521E19.3, STX1A, CFAP58, CRTC1, MT-ATP6, RP11-299H22.4, JARID2, RP11-677N16.1, INO80B, RP11-486B10.4, GS1-184P14.2, RP11-395L14.13, ZYX, ATF4, FCF1P7, ERCC1, SFSWAP, CCDC88C, RPL23A,
CARD8, FOSL1P1, SF1, RP11-382A18.3, CPSF7, KRTAP4-16, SMIM43, CCDC163, TNFSF14, ARHGEF1, EP300, SERTAD4BP, FAM193B, PABPN1, IGF2BP1, UBE2I, CREBBP, FOSL1, KDM6B, MYC, PTPN7, MTND6P4, RARA, CSNK1D, SEC16A,
CDKN2A, RPL27, CEBPE, MIDN, RAVER1, C22orf42, AC004057.1, CTD-2135J3.4, BANF1P1, RP11-759F5.1, GIGYF1, BRD2, ALG1L13P, SUMO2P14, GARS1, AC097721.1, PTPN23, UBALD2, TTLL3, PDLIM7, DOCK5, CTB-75G16.1, FP325331.1, SP2, HDAC7,
ZNF646, ARID1A, RPS26P11, KDM5C, CLDN15, RPL37, SRP72, EGR2, PROSER3, NPIPB3, TAF4, CTC-471F3.5, RP1-37E16.12, MT-ND6, RPL37A, RPL27A, RRN3P2, PRSS53, HNRNPA1P76, NPIPB11, SNRNP70, OGFOD1P1, PDP2, RP11-267N12.2, MPO,
SRRM2, NCOR2, TRIM33, SNRPA, SSBP3, PMS2P10, DBF4B, ADM2, SCAF4, PLEKHM1P1, IRGQ, KHSRP, ANKRD13D, GATA2, ELANE, UBAP2, ZMIZ1, ATP2A3, E2F4, IGSF10, GATAD2B, RP1-315G1.1, PBX2, KCND1
